primary localized cutaneous amyloidosis 1
Xenopus tropicalis, Alliance of Genome Resources disease annotations

A primary cutaneous amyloidosis that has material basis in heterozygous mutation in the gene encoding oncostatin M receptor-beta (OSMR) on chromosome 5p13.

Identifier: DOID:0080930
Synonyms: familial primary localized cutaneous amyloidosis-1; OSMR-RELATED CONDITION; PCA1; PLCA1; primary cutaneous amyloidosis 1
Parent terms: is a primary cutaneous amyloidosis
Evidence codes: IEA electronic annotation

Associated genes (1):
- osmr (oncostatin M receptor): implicated via orthology, IEA based on OSMR (Hsa)
